microRNA set: fatty acid beta-oxidation (GO:0006635)
Species: Mus musculus
Database: miEAA, GO Annotations indirect mature

microRNAs (63):
mmu-miR-105, mmu-miR-124-3p, mmu-miR-1264-3p, mmu-miR-127-3p, mmu-miR-129-1-3p, mmu-miR-129-2-3p, mmu-miR-136-5p, mmu-miR-150-5p, mmu-miR-15a-5p, mmu-miR-17-5p, mmu-miR-1896, mmu-miR-1971, mmu-miR-1981-5p, mmu-miR-19a-3p, mmu-miR-19b-3p, mmu-miR-24-3p, mmu-miR-26a-5p, mmu-miR-291a-3p, mmu-miR-294-3p, mmu-miR-295-3p, mmu-miR-301b-3p, mmu-miR-302a-3p, mmu-miR-302b-3p, mmu-miR-302d-3p, mmu-miR-3064-5p,
mmu-miR-3085-3p, mmu-miR-3087-3p, mmu-miR-3110-5p, mmu-miR-324-3p, mmu-miR-329-3p, mmu-miR-331-3p, mmu-miR-335-3p, mmu-miR-340-5p, mmu-miR-345-3p, mmu-miR-3470b, mmu-miR-34b-5p, mmu-miR-362-3p, mmu-miR-362-5p, mmu-miR-376c-3p, mmu-miR-380-3p, mmu-miR-425-5p, mmu-miR-466d-5p, mmu-miR-466f-3p, mmu-miR-466i-3p, mmu-miR-466i-5p, mmu-miR-466k, mmu-miR-466l-5p, mmu-miR-466n-5p, mmu-miR-467f, mmu-miR-501-5p,
mmu-miR-5125, mmu-miR-5127, mmu-miR-541-5p, mmu-miR-664-3p, mmu-miR-669a-5p, mmu-miR-669f-3p, mmu-miR-669f-5p, mmu-miR-669l-5p, mmu-miR-669n, mmu-miR-669p-5p, mmu-miR-694, mmu-miR-7b-5p, mmu-miR-9-5p
